Factor: Ptbp1 (polypyrimidine tract binding protein 1)
Species: Mus musculus
Database: ChIP-Atlas target genes
Method: ChIP-seq peaks within 1 kb of the transcription start site, averaged over public experiments; at most 1,000 genes are listed

Genes ranked by mean peak score (43):
Sspn, Pgk1, BC107364, H2ac4, Asmt, Eapp, Rdm1, Oasl1, Pkm, Tex14, Tti2, Poldip3, Crebzf, Gtf3c6, Elobl, Alyref2, Icosl, Trib3, Slc3a2, Ssr2, Grcc10, H2bc8, H2ac8, Phc1, Pcbp1,
Kat8, Spp1, Ltb4r2, Spta1, Rnf225, Azin1, Zfp982, H3c15, H3c14, Epn1, Med28, Slc35a2, Tedc2, Sfi1, Chmp2a, Arln, Mpv17, Rab11a
